EFHD1 (Homo sapiens): relations recorded in curated interaction databases

EFHD1 interacts with ACE2 (BioGRID) [PMID 34709727]; ACOX1 (BioGRID) [PMID 35831314]; ACTB (BioGRID) [PMID 34079125]; ANXA9 (BioGRID) [PMID 33961781]; ARMC12 (BioGRID) [PMID 33961781]; CALD1 (BioGRID) [PMID 35271311]; CALM1 (BioGRID) [PMID 35271311]; CALM2 (BioGRID) [PMID 35271311]; CALM3 (BioGRID) [PMID 35271311]; CAPZA2 (BioGRID) [PMID 33961781]; CCDC141 (BioGRID) [PMID 33961781]; CEP164 (BioGRID) [PMID 33961781]; CHCHD10 (BioGRID) [PMID 27499296]; CLEC4D (BioGRID) [PMID 34709727]; CLEC4E (BioGRID) [PMID 34709727]; CPLX4 (IntAct/BioGRID) [PMID 28514442, 33961781]; CTBP1 (IntAct) [PMID 31041561]; CTSL (BioGRID) [PMID 34709727]; CTTN (BioGRID) [PMID 35271311]; DUSP10 (IntAct/BioGRID) [PMID 28514442, 33961781]; ESR1 (IntAct/BioGRID) [PMID 31527615, 34591612]; ESR2 (BioGRID) [PMID 29509190]; EXOC6B (BioGRID) [PMID 33961781]; EZR (IntAct/BioGRID) [PMID 29568061, 34079125]; FBXO11 (IntAct) [PMID 17353931].
EFHD1 interacts with FIGNL2 (BioGRID) [PMID 33961781]; FMNL3 (BioGRID) [PMID 33961781]; FOXP2 (IntAct/BioGRID) [PMID 28514442, 33961781]; FSD1 (IntAct/BioGRID) [PMID 26186194, 28514442, 33961781]; G2E3 (BioGRID) [PMID 33961781]; HLA-A (IntAct) [PMID 17353931]; HNRNPL (BioGRID) [PMID 28611215]; HSPA5 (BioGRID) [PMID 36042349]; IFITM1 (BioGRID) [PMID 34709727]; KIF14 (BioGRID) [PMID 31586073]; KRT33B (BioGRID) [PMID 17353931]; KRT39 (BioGRID) [PMID 33961781]; LUZP4 (BioGRID) [PMID 25662211]; MAS1 (IntAct/BioGRID) [PMID 28514442, 33961781]; MPP1 (BioGRID) [PMID 35831314]; MTCL3 (BioGRID) [PMID 33961781]; MYC (BioGRID) [PMID 35013218]; NDNF (BioGRID) [PMID 33961781]; NRP1 (BioGRID) [PMID 34709727]; NUDCD2 (BioGRID) [PMID 32665550]; OR1A1 (BioGRID) [PMID 33961781]; OXNAD1 (BioGRID) [PMID 33961781]; PAN2 (BioGRID) [PMID 23398456]; PGRMC1 (IntAct/BioGRID) [PMID 17353931]; PKMYT1 (BioGRID) [PMID 33961781].
EFHD1 interacts with PLAGL2 (BioGRID) [PMID 33961781]; POU3F1 (BioGRID) [PMID 33961781]; PPIAL4G (IntAct/BioGRID) [PMID 28514442, 33961781]; PSEN1 (IntAct/BioGRID) [PMID 21163940]; RAB39B (BioGRID) [PMID 33961781]; RPL35A (BioGRID) [PMID 33961781]; RPS6KA2 (BioGRID) [PMID 31678930]; S100A8 (IntAct/BioGRID) [PMID 28514442, 33961781]; SCG5 (BioGRID) [PMID 33961781]; SPX (BioGRID) [PMID 33961781]; TAF3 (BioGRID) [PMID 33961781]; TCHH (BioGRID) [PMID 17353931]; TFRC (BioGRID) [PMID 34709727]; TJP2 (BioGRID) [PMID 34079125]; TMPRSS2 (BioGRID) [PMID 34709727]; TOP3B (BioGRID) [PMID 34709727]; TRIM37 (BioGRID) [PMID 33194618]; USP14 (BioGRID) [PMID 30425250]; VIPR2 (BioGRID) [PMID 33961781]; ZIC2 (BioGRID) [PMID 33961781]; ZNF492 (BioGRID) [PMID 33961781].